# positive regulation of brain-derived neurotrophic factor receptor signaling pathway

Organism: Mus musculus
Source: Gene Ontology annotations
Aspect: biological process
Evidence codes: ISO sequence orthology

Any process that activates or increases the frequency, rate or extent of signaling via the brain-derived neurotrophic factor receptor signaling pathway.

Genes annotated directly (1):
- Slc2a4 (solute carrier family 2 (facilitated glucose transporter), member 4): acts upstream of or within, ISO

Identifier: GO:0031550
Synonyms: positive regulation of BDNF receptor signaling pathway; positive regulation of BDNF receptor signalling pathway; positive regulation of brain-derived neurotrophic factor receptor signalling pathway; up regulation of brain-derived neurotrophic factor receptor signaling pathway; up-regulation of brain-derived neurotrophic factor receptor signaling pathway; upregulation of brain-derived neurotrophic factor receptor signaling pathway
Parent terms: is a positive regulation of signal transduction; is a regulation of brain-derived neurotrophic factor receptor signaling pathway
Regulates: positively regulates brain-derived neurotrophic factor receptor signaling pathway
